# MP_INCREASED_LYMPHOCYTE_CELL_NUMBER

Organism: Mus musculus
Source: MSigDB 2026.2.Mm, Mammalian Phenotype Ontology

greater than normal number of the cells involved in adaptive immune reactions of the body in most inflammatory and autoimmune diseases, including B cells, T cells and natural killer cells

Members (792):
Chd8 Fgl2 Runx1 Dock8 Tmem127 Pax5 S1pr1 Tet2 Mfap2 Foxn1 Npy1r Mtor Tnfrsf8 Vav1 Galnt1 Cluh Pdia6 Cdkn1b Wbp1l Fas Tbata Bahd1 Abcb4 Xpnpep1 Zdhhc2
Btbd3 Ppp5c Jak2 Mtss1 Igha Kdm8 Tyrobp Vcam1 Zc3h12d Il15ra Snap25 Cd209a Mpg Slc28a3 Igkc Rhoh Hbs1l Stk26 Prkch Ikzf3 Unc13d Tcf4 Cxcl13 Rag1 Aicda
Sh2d1a Irf4 Clspn Tcf12 Il18 Ptprj Plcg2 Polb Rspo1 Foxp3 Card14 Diaph1 Avp Il18bp Pcsk9 Bcl2l11 Zfp420 Sox8 Phf20 Lgmn Trp53bp1 Asap1 Pank2 Ikzf1 Rassf5
Bsg Bcl10 Rnf168 Il27ra Cpap Nfil3 Ccl2 Hcrt Selplg Entpd1 Akap13 Retreg2 Cdk6 Efhd2 Spink14 Pnp C8a Cish Mpp1 Iqcm Pik3r1 Tlx1 Ryk Esr1 Fli1
Lck Irf8 Sit1 Cpm Ikbkb Atg4b Il2 Eps8l2 Cd8b1 Sik3 Itfg2 Cxcr4 Fgl1 Bst1 Madcam1 Cyld Cxcr5 Gp6 Scarb2 Pknox1 Lcmt1 Timd4 E2f4 Csf3 Mir150
Asxl1 Uhrf2 Ssbp2 Tst Ldb3 Rgs1 Irf1 Ifng Hnrnph1 Bbc3 Magt1 Ighg1 Ccr4 Lair1 Sms Bhlhe40 Bnc1 Ptpn13 Tpp2 Trib2 Mir146 Tspo Col3a1 Tg Fbxw26
H2-Oa Chrna7 Cps1 Tmem100 Muc2 Mbd2 2310022B05Rik Spred1 Ube2b Spns2 Ifih1 Cimap2 Ccr9 Rnf149 Ydjc Tlr2 Dnajc3 Epas1 Il2rb Timd2 Ptpn6 E2f1 Mtus1 Secisbp2 Parp1
Lta Aspscr1 Cds2 Chia1 Kit Cdc7 Ptprc Egr1 Mmp9 Ly6a Galr2 Stk17b Ttc7 Plcl2 Cdh10 Mmp20 Fdx2 Tbrg1 Ckb Prkcb Zbtb1 Zfp318 Slco4c1 Hcn2 Fcmr
Tnfrsf21 Was Cr2 Prkab1 Eps15 Prkdc Abce1 Pcsk1 Nlrp1a Mmrn1 Acsl3 Hmgn5 Cd4 Bpi Itk Arid5b Aldh1l2 Samsn1 Zscan10 Nrip1 Sphk2 Tank Sun1 Nedd4 Daam2
Duoxa2 Klrb1 Il1rl2 Obox7 Def6 Cdkn2c Timp2 Ets1 Adcyap1 Jak3 Prf1 Klf13 Mta1 Stim1 Il17f Nek8 Inpp5d Ccnd3 Chst1 Itch Lilrb4a C9orf72 Macroh2a1 Siglec1 Cd69
Nckap1l Dnajc11 Ltb Mgrn1 Mamld1 Uhrf1 Dtnbp1 Lamp1 Tnfrsf13b Ccr2 Klhl6 Lect2 Arpc1b Mir155 Zap70 Twsg1 Unc93b1 Dcaf5 Jak1 Pip4k2c Adrb3 Ablim3 Clec4g Aire Tgfbi
Bmf Cmtm4 Pgap4 Chd7 Lgr6 Tnfsf12 Pi4ka Pdzd8 Btk Smoc1 Slc35c1 Car9 Map4k5 Fbn1 Gpr174 Tnfsf13 Pttg1 Sh3bp2 Ftx Ctsl Epm2a Ikzf5 Tle4 Pnma8b Spta1
B4galnt3 Cd28 Rexo2 Pstpip1 Ptgdr Epg5 Phb1 Pla2g2d Nos2 Arid4a Dbn1 Hsd17b11 Tbx21 H2-Ab1 Lyn Dgka Ebf1 Hax1 Gimap6 Cxcl9 Cblif Rgs13 Slc39a3 Tnip1 Abl1
Usp17lc Rigi Grap2 Apoe Ppic Clpp Chd2 Foxp2 Bcl2 Adm Il27 Lepr Tnf Mettl6 Clec4d Gapt Etv6 Zbtb7b Zfp469 Nfic Ruvbl2 Lhcgr Reg3g Casp8 Bdp1
Dicer1 Suz12 Col4a3 Pdgfra Tcf7 Itgb7 Ifnar1 Traf3ip2 Pirb Itgb2 Il17ra Dgkz Rinl Thbs1 Tnfrsf9 E2f2 Bcl11b Cd8a 2810408A11Rik Comt Ppp4c Ppm1d Gimap1 Ppia Arid5a
Lig4 Ltbr Itgam Akap9 Cd74 Ewsr1 Tsc22d3 Tap1 Mir181d Son H2-Q10 Lrrc8a Hells Zswim1 Bclaf1 Psmb11 Dusp4 Crx Cd19 Anpep Parp14 Myc Mapkapk2 Myo1g S1pr2
Itgad Themis Slc1a5 Pole3 Sema4d Ttll11 Krt1 Arhgef1 Stat5b Gmps Trim30a Bscl2 Nudcd3 Pip4p1 Dll1 Mfng Elk4 Cdh17 Fnip1 Kctd9 Bach2 Plau Golga7b Tgfa Irf2
Tnfrsf11b Grap Ptcra Il7r Socs4 Nfkbib Pax1 Rgs3 Cog6 Fzd1 St6galnac2 Vpreb1a Trex1 Cadm1 Gk5 Cd79b Sgpl1 Mospd2 Hcfc2 Ccr7 Xrcc5 Fshr Sun2 Atm Cbfb
Fos Tmprss6 Abcg1 Il17b Zfyve16 Rras2 Clip2 Gnrh1 Hdac4 Stx11 Nsg1 Prkcd Mpzl2 Blnk Mettl5 Rc3h1 Itpkb Dcaf15 Rag2 Nlrp6 Il25 Pdcd1lg2 Dlk1 Tbk1 Brd2
Asb7 Siglecg Pawr Fam3a Grk6 Txlna Prmt3 Txnip Camsap3 Dennd5b Mmp19 Esr2 Bax Pla1a Gpr15 Clec4a2 Cd3e Tcf3 Il6st Lnx1 Ace Ttc28 Tom1l2 Tnfsf13b Il9r
Rpa1 Cd274 Clock Lat Tlr8 Elf4 Cd79a Siglech Tespa1 Tnfrsf25 Cdkn2b Ptpn22 Setd5 Rasgrp1 Sh2b2 Ms4a1 Pik3ap1 Gsdma3 Sesn1 Ifi44 Nfkbia Nmt1 Ifngr1 Pdgfc Ffar2
Cd38 Fbxo7 Setx Tnfrsf1a Lag3 Lpin3 Ighg2c Tap2 Ncr1 Cstb Zc3h12a Pts Coro1a Slc6a4 Havcr1 Dock2 Mark2 Ackr4 Nfatc2 Vtcn1 Mdm4 Card11 Apbb1ip Elmo1 Lcp2
Slc33a1 Lmbr1l Fstl1 Ywhaz Ccr5 Spink6 B2m Mysm1 Col10a1 Dusp14 Fndc3a Csf1 Trim39 Nfkb2 Il10 B4galt1 Rhbdd3 Pag1 Sh2b3 Timmdc1 Asb2 Sytl1 Tcim Cd22 Il13ra1
H2-Aa Tnfaip3 Acp2 Cyp19a1 Ltn1 Nod2 Rorc Dusp10 Cdkn2a P2rx5 Mlf1 Otud7b Id3 Atl2 Nxn Arhgap17 Rnd3 Mboat7 Adrm1 Nfkb1 Ndfip1 Itgal Col1a2 Tpm4 Mapk14
Amdhd1 Lgals9 Cd247 Foxn4 Spata31f3 Glra2 Bank1 Tlr7 Cdc42 Snrnp40 Xrcc6 N4bp1 Rgs9 Morc3 Cd36 Tnfaip8l2 Gnai2 Fam72a Pik3cd Il36g Ar Maml1 Ighm Xpa Setd3
Hhat Scarf1 Dph6 Pld4 Lgals2 Kdm4c Fcgr2b Col4a5 Usp42 Crtam Tnfrsf10b Hoxc13 Rwdd1 Traf1 Il5 9430015G10Rik Dck Bcl3 Myct1 Socs1 Cd72 Pdlim7 Cebpe Traf3ip3 Kdelr1
Gmds Cox14 Zeb1 Zc3h12c Ric8b Ctse Nup210 Synj1 Fen1 Sphk1 Lif Paxx Vsig4 Cd40lg Taf15 Il20rb Nub1 Il1r2 Slco1a5 Wdr41 Slc12a2 Tnfsf15 Gadd45a Susd6 Cd59a
Ncf2 Il2ra Ier3 Nras Rnase11 Pclaf Zfand2b Cxcr2 Pi16 Prdm11 Pdcd1 Bmal1 Nrbp1 Kif15 Ptpn11 Alg1 Myoz1 Rac2 Bbs5 Adap1 Ang Iglc1 Nedd9 B4galt3 Birc3
Dclre1c Adgrg3 Tnk2 Agtpbp1 Lrba Cd48 Usp32 Avpr1a Rhobtb1 Mcph1 Cdkn1a Pole4 Lox Dock10 Tgfb1 Stat1 Stk4 Tppp3 Ebi3 Ptpn2 Niban3 Cttnbp2 Emsy Cd209d Lat2
Pitx3 Icos Prl7d1 Ciita Galnt18 Ccr6 Mir34a Gfi1b H2-K1 Dpp4 Tbkbp1 B3gnt6 Rnf10 Ubd Csf2ra Gm36723 Syk Icam1 Spp1 Eif1ad Gt(ROSA)26Sor Trf Spi1 Sgsm1 Cd6
Man2a1 Bcl11a Foxo3 Rras Pik3c2a Nfatc1 Il17a Dusp5 Entpd7 Dnmt3b Lcn2 Klhl29 Fes Ppp3cb Klhl14 Ank1 Smc3 Ube3c Fasl Ctla4 Smcr8 Ncoa3 Rel Lgr5 Ahnak
Ccnb2 Nrde2 Arhgef4 Cd5 C1qtnf6 Ly86 Pfkfb2 Klk10 Nlrp3 Cgrrf1 Iqgap1 St3gal2 Pepd Pkn1 Arl4d Copa Cd7

Exact source: MP:0005013
